# HP_DECREASED_CIRCULATING_INSULIN_LIKE_GROWTH_FACTOR_1_CONCENTRATION

Organism: Homo sapiens
Source: MSigDB 2026.2.Hs, Human Phenotype Ontology

Decreased circulating insulin-like growth factor 1 concentration. The concentration of insulin-like growth factor 1 (IGF1) in the blood circulation is below the lower limit of normal. [https://orcid.org/0000-0002-0736-9199]

Members (30):
SMPD1, STAT5B, PGM1, GHR, PTBP1, GH1, CDK4, IGF1, IGFALS, NFKB2, SLCO2A1, KIAA0753, SIK3, GLI2, OTX2, MPDU1, ADAT3, ROBO1, MED12, GHSR, GALT, DNA2, RBM28, DCAF17, ALG12,
HPGD, MCTP2, CTSK, GHRHR, SOX3

Exact source: HP:0030353
